# AC005757.7

Organism: Homo sapiens
Source: miEAA, NPInter mature

microRNAs (6):
hsa-miR-149-3p, hsa-miR-193b-3p, hsa-miR-3064-3p, hsa-miR-495-3p, hsa-miR-5688, hsa-miR-6504-3p
